Gene list: MARK3
Species: Homo sapiens
Database: Harmonizome dataset Pathway Commons Protein-Protein Interactions
Description: MAP/microtubule affinity-regulating kinase 3. The protein encoded by this gene is activated by phosphorylation and in turn is involved in the phosphorylation of tau proteins MAP2 and MAP4. Several transcript variants encoding different isoforms have been found for this gene. [provided by RefSeq, Oct 2011] (NCBI Entrez Gene Database, 4140)
Link: http://www.ncbi.nlm.nih.gov/gene/4140
Set type: interacting protein
Association: protein-protein associations from low-throughput or high-throughput protein-protein interaction data
Measurement: association by data aggregation

Genes (885):
TBKBP1, SRSF7, PSMD1, ANAPC7, XAB2, PRKACA, HDAC5, ARG1, S100A9, PSMD4, HSPA5, KIF13B, PLEKHA5, TERF2, HNRNPC, RPS24, EIF3C, TCEA2, GEMIN4, SLIRP, HEBP1, PARD3, CYFIP1, POLD1, TANC2,
HNRNPA2B1, TPD52L1, RPLP0, HNRNPK, RPL23, NAV1, FANCF, S100A8, PRKAG2, IKBKB, RARS1, HNRNPM, KRT6A, CPSF4, ANKRD7, PSMC5, PKM, CSE1L, HSP90B1, MAP1B, DYNC1H1, PSPC1, PRDX1, TGFBR1, FUS,
G3BP1, VAMP8, MAPK8, MTDH, RIPK2, NELFB, RPL19, RPL36A, RPL4, KARS1, DTNA, TAF15, DDX20, BRD3, TBC1D5, LSM14A, HNRNPF, RPS4X, TBC1D22B, GPRC5A, ADCK1, FGFR1, ANXA1, RUVBL1, TTN,
RBM8A, RPL27, RPL38, CGN, CCAR1, ADAM28, SLC25A6, SHROOM2, CSNK1G3, MTREX, SRPK1, PAK4, XRN2, DENND1A, KSR1, RPS3A, DENND4C, KLC4, TUBB, PRPF8, SH3PXD2A, HRNR, NQO2, STK3, SPEG,
RPL35, MVP, HSPH1, JAK2, SEC16A, RPN2, BTK, EIF3J, BMP2K, RPS26, ERH, MELK, TP53BP1, GIGYF2, DMTN, PIK3C2A, SAMD4B, ALDH3A2, KRT17, PPIB, PPFIBP1, SHROOM3, CDK2, PPIA, POLR1C,
DDX21, VCP, PSMC2, PRKDC, EIF3H, SNRPD2, MATR3, RPS12, FLNB, APOB, TRIM28, NUAK1, DCD, MAP3K2, SACK1A, PSMD2, SRSF2, RPS17, HSP90AB1, KRT80, GOLGB1, KHDRBS1, RPS11, GSK3A, RABEP1,
DSP, CLASP1, EIF3K, RPL6, MET, NUCLEOLIN, FBXO22, PSMC3, RPL7, HDAC4, RASAL2, YTHDF2, SIPA1L2, KIF23, PRKCD, POLR1A, RPL3, CEP170, NCKIPSD, FUBP3, IARS1, LARP1, USP8, PABPC1, MAP2,
RAB11FIP1, KRT9, BAIAP2, CCT7, LAMB2, DOK1, COPE, MARK1, POLD2, WEE1, LRPPRC, DAZAP1, RBM45, FASN, PPP2R5D, SIK1, PPP6R3, SAMD4A, RBM27, USP21, GBF1, CDK7, KRT19, PSMC4, PRPF6,
RPS2, HNRNPUL1, RRBP1, CAMK2G, BEND3, MAP3K4, KRT16, GSN, VIPAS39, RPL7A, CSNK1E, RPSA, MAPK1, CBL, RAD50, ITGB4, MITF, HSPA1B, DST, STRAP, LGALS3BP, STAM, G3BP2, NEK9, HSPA8,
SURF4, RPL26, KRT5, RANBP2, YWHAB, MAP4K2, LMO7, RPS13, MDN1, KRT6B, CAMK1D, RPS9, CSK, RPS6KA1, MARK2, RPL15, PLEC, CSDE1, KIAA1671, DARS1, CCDC88A, FOXO3, MAP3K3, CLK1, SIK2,
PI4KB, CCT2, USP20, EIF4H, SRC, EPHB2, GFPT1, SNRPA1, RAF1, RPS6KA4, PHLPP1, LSR, RPS23, SRRM2, FLNA, RPS27, HCK, GRWD1, ACVR1, KRT4, TAOK3, CRTC1, UTP18, USP48, ABCD3,
SHMT2, GCN1, KRT13, STK11, NPM1, DYNLL1, PRRC2C, PFKP, SRGAP2, AP2M1, STK4, COPB1, PUM1, RPL24, BUD31, TANK, RPL12, KIAA0930, PRKAB1, PSMB1, RAPGEF6, ANAPC5, PARD6G, ELAVL1, GEMIN5,
DBR1, MAP2K1, RPLP1, CDK9, HNRNPA0, RPS6KA6, GARRE1, SUB1, YWHAQ, CSNK2A2, ANXA2, GANAB, RPS15A, HNRNPL, TMX1, RPL30, ULK3, DDOST, BRAF, BMPR1A, LMNA, HSPD1, PTBP1, HIPK1, DYNC1LI2,
CCNH, PIGK, PIM1, RAN, SF3B2, CSNK2B, CCT4, PCBP1, POLD3, RICTOR, GNL3, CEP170B, EIF3L, INPPL1, AGRN, CCDC6, SGPL1, MAPK6, HDLBP, CHGB, YES1, COQ8A, TADA2A, MAST3, HDAC7,
CALR, JUP, PPM1H, PRKAB2, ANKS1A, PABPC4, TSC2, PSMA4, LSM12, PDHA1, PPL, FUCA1, EIF4B, EEA1, NTRK1, EEF1G, IGF2BP1, GYS1, RPL35A, DIS3, IQGAP1, PPFIA1, RPS27A, TMED9, TTR,
CHLSN, DOK2, RTKN, AMPD2, HNRNPR, SF3B1, ACACA, TRIP11, PRKCSH, MLLT1, U2AF1, PSMA2, PTPN13, COPB2, ASB13, SF3A1, RPL37, CCT6A, C11orf58, PRKAA1, DHX15, EIF3A, H1-2, AGAP3, PNMA2,
FXR1, TNIK, HNRNPU, ATP5F1A, EPRS1, PARP1, TNK2, ALYREF, RANGAP1, RECQL, KRT7, HNRNPA1, CYFIP2, C1QBP, JAK1, RFC4, NUMA1, HSPB1, ACOX3, PRKCZ, EIF2AK1, EIF3B, SPTAN1, YWHAE, SRSF1,
ANKRD28, RPL10A, MAPK14, KRT15, ABLIM1, KLB, RPL17, RPS28, EPPK1, SRP9, SMC2, HGS, AHNAK, DHX9, HDAC1, FAM53C, RPS21, SPR, MYL6, DSG1, ABL2, PRRC2A, SIK3, ZCCHC8, CDK12,
NSUN2, PSMC1, PSMD13, STK16, COPA, CAT, PSMA6, TUBA4A, TMED2, PTBP3, PDPK1, SNRPD3, RPL5, SYK, CDK17, RPS20, DCTPP1, SYNCRIP, HNRNPAB, SRSF3, FYN, RAB11FIP2, UTRN, TGM3, ACOT8,
TMEM94, ACOX1, PRKCA, FAM120A, KPNB1, EIF3M, SRP14, KIF1C, MAP4K5, PDHB, COL8A1, RBM14, SCAF11, CSNK2A1, MYH9, SSBP1, BLTP3B, EIF3E, ATP5F1B, PSMD11, ACVR1B, CERT1, EGFR, GRIP1, THRAP3,
YWHAH, IPO7, CDK18, CAMK2D, NADK, RPL37A, ENO1, EEF1D, SNRNP200, KIF5B, CAMK2B, RPS6KA2, PPM1B, KLC1, PNMA1, CKAP4, CYLD, POLDIP3, AP2A1, GAK, IDS, DYRK1A, MYBBP1A, RPS14, STAU1,
RACK1, KIT, TBC1D22A, RASAL3, RPS6, MSH6, MAP1S, UPF1, CKAP5, CAPRIN1, YWHAG, HNRNPLL, FOS, MNAT1, KIFC1, LUZP1, MTHFD1L, CEP85L, MAP2K2, DNAJC10, FER, PABPN1, GTF2I, RPS7, YWHAZ,
DENND4A, CDC5L, ECPAS, IRS2, FRYL, CSNK1D, CAMK2A, DDX5, SH3RF1, ATAD3B, TMED10, RPL22, CDK3, PSMC6, CIRBP, HNRNPH1, PTK2, ZFP36L2, BCAR1, MAPT, MARS1, KPNA2, EPHB1, MARK4, HSPA9,
EZR, TRIM32, CDC42EP1, MAPK3, EFTUD2, RPS3, RBMX, KRT77, SNRPD1, PKN1, RPS29, RPL18, EIF2AK4, SSB, RPS5, LIMK1, ARAF, EPHB4, RPS8, SQSTM1, KRT18, NOL11, PLEKHA7, TESK2, PHB1,
TIA1, ALB, PLK4, EIF4E2, HSP90AA1, TSC1, DLST, PRKD2, KCNAB1, SF3B4, QARS, AFDN, CRTC3, NCKAP1, EIF3G, UBAP2L, ARHGEF2, SMARCA4, NAT10, LIMK2, XRCC5, ANP32A, HNRNPD, PNPLA2, SNRPE,
CDK16, DNAJC13, CAVIN1, TUBB4B, DLAT, HNRNPUL2, CALCOCO2, SHC1, PSMD3, GAPVD1, SIPA1L3, PMPCA, EIF4G1, SF3B3, TNFRSF14, PTK2B, PRKCB, ACTB, CLASP2, RPL18A, ATP5F1C, TTC28, SFPQ, MAPK9, STK33,
NCK2, USP10, AIMP1, RPL13A, RPS10, RTRAF, EIF3F, NONO, SNRNP40, TNK1, PUF60, RPL13, BCAP31, ACVR2B, NOP2, RNMT, TAF1, RPL31, H1-1, ALDOA, KHSRP, TBC1D4, KRT14, BAD, LYZ,
HDAC6, EIF3D, RPS18, DDX1, UBA52, SACK1B, CDC25C, U2AF2, MLEC, RPN1, CCNT1, PHF3, DCK, TUBB3, NEK11, H4C6, KRT10, HTATSF1, CAMKK2, OSBPL3, AZI2, RPL14, IGF2BP3, DDX17, SERBP1,
LARS1, UBC, TRMT112, WNK1, C2CD5, RPS16, CAD, GAPDH, TBK1, TPR, EDC3, PIP4K2C, RBM39, XRCC6, R3HDM2, TBC1D1, SMC4, ATF2, MTMR12, ACTN4, ATP6V0C, AKT1S1, DDR1, DSC1, PRMT1,
KLC3, CDK5, IRS4, DDX3X, AURKA, MAP4, CLTC, RASSF8, RUVBL2, HNRNPDL, TNPO1, RPS19, NF1, PRKAG1, YBX1, PHLDB2, RBM22, SORBS2, EWSR1, TAOK1, PRPF4, PRPF19, RBM3, EIF3I, RPL8,
CSNK1A1, MAP3K11, PKN2, TUBA1B, TIAL1, SH3RF3, PKN3, ATP2A2, GPRASP1, VPS11, TEC, FUBP1, THOC2, KRT73, CRTC2, DYNC1I2, PKP2, PNO1, XPO1, EPB41L3, PARP8, RBBP7, ARFGEF2, RPL10, PSMD12,
RPL23A, RPS25, VPS33B, KTN1, IKBKE, CDK1, ILF2, KCNAB2, ZNF326, HACD3, CSTF3, SACK1H, HNRNPA3, RPS6KA3, PMPCB, DDX6, EEF2, KLC2, YBEY, USP54, LIMA1, MSH2, DYNC1LI1, ILF3, EXO1,
REEP1, GIGYF1, PDIA4, DCAF7, SNRPB2, SNTB2, LYN, KRT78, GRAMD1A, TIAM1, PDE4A, FLII, LARP4B, AURKB, WDR62, DOCK11, HSPA4, GOLGA2, PDZD11, STK10, TFG, DDB1, SLK, SND1, TCP1,
SFN, NIP7, AIMP2, TUBG1, RASGRF1, PFKFB2, PKMYT1, TUBA1C, KRT8, SPTBN1, NLK, SAAL1, R3HDM1, CHMP2A, TP53BP2, INPP5F, NELFA, MPO, PRKAA2, EXOSC10, AP2B1, PRKCI, GSK3B, DOCK7, UPF3B,
CAMKK1, TYK2, RALGPS2, SERPINB12, ALPK3, MRE11, AAK1, PTPN14, ADK, HSD17B4, SHKBP1, KRT2, CCT3, PSMA7, PSMB4, ACTL6A, RPL27A, PARD6A, KRT1, MAST2, PARD6B, CEP250, PTPN18, RPL11, PRKCQ,
UCHL1, NAP1L1, AFF4, RBM10, FLG2, ASAH1, HMGB1, REEP4, SORBS1, KIF1B
